WBP4
Homo sapiens, miEAA, NPInter mature

microRNAs (6):
hsa-miR-302a-3p, hsa-miR-570-3p, hsa-miR-573, hsa-miR-4308, hsa-miR-1282, hsa-miR-145-3p
